Relations of Homo sapiens NEURL1B in curated interaction databases, through Pathway Commons

NEURL1B interacts with HNRNPH1 (BioGRID) [PMID 26760575]; KRT40 (BioGRID) [PMID 33961781]; PDE9A (BioGRID) [PMID 31068605].